Organism: Homo sapiens
Source: miEAA, miRPathDB GO Molecular function mature

microRNAs (14):
- hsa-miR-1-3p
- hsa-miR-103a-3p
- hsa-miR-1268a
- hsa-miR-15b-5p
- hsa-miR-16-5p
- hsa-miR-200b-3p
- hsa-miR-200c-3p
- hsa-miR-206
- hsa-miR-214-3p
- hsa-miR-3201
- hsa-miR-369-3p
- hsa-miR-371b-3p
- hsa-miR-429
- hsa-miR-4791

microRNA set: phosphoric ester hydrolase activity
